Disease: mitochondrial myopathy
Species: Mus musculus
Database: Alliance of Genome Resources disease annotations
Description: A myopathy that is characterized by mitochondrial dysfunction.
Identifier: DOID:699
Synonyms: Luft's disease; Luft disease; megaconial myopathies; Megaconial Myopathy; Mitochondrial Myopathies; Pleoconial Myopathies
Parent terms: is a myopathy; is a Mitochondrial Cytopathy
Child terms with annotated genes: episodic mitochondrial myopathy with optic atrophy and reversible leukoencephalopathy (1); mitochondrial myopathy and ataxia (1); myopathy, lactic acidosis, and sideroblastic anemia (2); mitochondrial DNA depletion syndrome 11 (1); mitochondrial DNA depletion syndrome 12a (1); mitochondrial DNA depletion syndrome 12b (3); mitochondrial DNA depletion syndrome 14 (1); mitochondrial DNA depletion syndrome 15 (1); isolated mitochondrial myopathy (2); NARP syndrome (1); combined oxidative phosphorylation deficiency 3 (1); chronic progressive external ophthalmoplegia (14); mitochondrial encephalomyopathy (30); Mitochondrial DNA Depletion Syndrome, Hepatocerebral Form, Autosomal Recessive (1)
Evidence codes: IEA electronic annotation; TAS traceable author statement

Associated genes (13):
- Adck2 (aarF domain containing kinase 2): implicated, TAS (Adck2<tm1(KOMP)Vlcg>) PMID:31480808
- Col15a1 (collagen, type XV, alpha 1): implicated via orthology, IEA based on Mp (Dme)
- Col18a1 (collagen, type XVIII, alpha 1): implicated via orthology, IEA based on Mp (Dme)
- Cox10 (heme A:farnesyltransferase cytochrome c oxidase assembly factor 10): implicated, TAS (Cox10<tm1Ctm>) PMID:16103131
- Dna2 (DNA replication helicase/nuclease 2): implicated via orthology, IEA based on DNA2 (Hsa)
- Eya1 (EYA transcriptional coactivator and phosphatase 1): marker via orthology, IEA based on EYA1 (Hsa)
- Iscu (iron-sulfur cluster assembly enzyme): implicated via orthology, IEA based on ISU1 (Sce), ISU2 (Sce)
- Slc25a31 (solute carrier family 25 (mitochondrial carrier; adenine nucleotide translocator), member 31): implicated via orthology, IEA based on PET9 (Sce)
- Slc25a4 (solute carrier family 25 (mitochondrial carrier, adenine nucleotide translocator), member 4): implicated via orthology, IEA based on PET9 (Sce), SLC25A4 (Hsa)
- Slc25a5 (solute carrier family 25 (mitochondrial carrier, adenine nucleotide translocator), member 5): implicated via orthology, IEA based on PET9 (Sce)
- Timm22 (translocase of inner mitochondrial membrane 22): implicated via orthology, IEA based on TIM22 (Sce)
- Trmt5 (TRM5 tRNA methyltransferase 5): implicated via orthology, IEA based on TRM5 (Sce)
- Trmu (tRNA 5-methylaminomethyl-2-thiouridylate methyltransferase): implicated via orthology, IEA based on TRMU (Hsa)

Further genes annotated to more specific terms (45):
- Cox11 (cytochrome c oxidase assembly protein 11, copper chaperone)
- mt-Nd1 (NADH dehydrogenase 1, mitochondrial)
- Fbxl4 (F-box and leucine-rich repeat protein 4)
- Cox6a2 (cytochrome c oxidase subunit 6A2)
- Tsfm (Ts translation elongation factor, mitochondrial)
- Polg2 (polymerase (DNA directed), gamma 2, accessory subunit)
- Cox6b1 (cytochrome c oxidase, subunit 6B1)
- Rrm1 (ribonucleotide reductase M1)
- Top3a (topoisomerase (DNA) III alpha)
- Mgme1 (mitochondrial genome maintenance exonuclease 1)
- Dguok (deoxyguanosine kinase)
- mt-Nd3 (NADH dehydrogenase 3, mitochondrial)
- Sucla2 (succinate-Coenzyme A ligase, ADP-forming, beta subunit)
- Tymp (thymidine phosphorylase)
- Polg (polymerase (DNA directed), gamma)
- Mrm2 (mitochondrial rRNA methyltransferase 2)
- Opa1 (OPA1, mitochondrial dynamin like GTPase)
- Vars1 (valyl-tRNA synthetase 1)
- Chchd10 (coiled-coil-helix-coiled-coil-helix domain containing 10)
- Fdx2 (ferredoxin 2)
- Tk2 (thymidine kinase 2, mitochondrial)
- mt-Co3 (cytochrome c oxidase III, mitochondrial)
- Coa5 (cytochrome C oxidase assembly factor 5)
- Tfam (transcription factor A, mitochondrial)
- Pus1 (pseudouridine synthase 1)
- Sco2 (SCO2 cytochrome c oxidase assembly protein)
- Tmem70 (transmembrane protein 70)
- Vars2 (valyl-tRNA synthetase 2, mitochondrial)
- Cox6b2 (cytochrome c oxidase subunit 6B2)
- Coa6 (cytochrome c oxidase assembly factor 6)
- mt-Tl1 (tRNA leucine 1, mitochondrial)
- Twnk (twinkle mtDNA helicase)
- Aqp4 (aquaporin 4)
- Mtrfr (mitochondrial translation release factor in rescue)
- mt-Atp6 (ATP synthase 6, mitochondrial)
- Cox15 (cytochrome c oxidase assembly protein 15)
- mt-Nd5 (NADH dehydrogenase 5, mitochondrial)
- Cox6a1 (cytochrome c oxidase subunit 6A1)
- Rnaseh1 (ribonuclease H1)
- Msto1 (misato 1, mitochondrial distribution and morphology regulator)
- Aifm1 (apoptosis-inducing factor, mitochondrion-associated 1)
- Sdhb (succinate dehydrogenase complex, subunit B, iron sulfur (Ip))
- Rrm2b (ribonucleotide reductase M2 B (TP53 inducible))
- Chchd2 (coiled-coil-helix-coiled-coil-helix domain containing 2)
- Yars2 (tyrosyl-tRNA synthetase 2 (mitochondrial))
